Transcription factor: Terf2 (telomeric repeat binding factor 2)
Species: Mus musculus
Database: DoRothEA, low-confidence levels D and E
Confidence scale: A (highest, curated) to E (lowest, predicted from motifs or co-expression)

Confidence D, positive mode of regulation (424):
Abca13, Ablim1, Abtb2, Adap2, Adcy3, Add3, Adora2a, Aff1, Aim2, Ak5, Akap13, Aldh1a2, Alox5ap, Ank1, Ank2, Ankrd11, Ankrd33b, Ankrd44, Ankrd46, Anks1b, Ap3b1, Apbb1ip, Apbb2, Arhgap18, Arhgap20,
Arhgap22, Arhgap24, Arhgap25, Arhgap26, Arhgef10l, Arhgef3, Arid1a, Arid1b, Asah1, Asap1, Atf3, Atp9b, Auts2, B4galt5, B4galt6, Bach1, Bank1, Batf3, Bcl2l14, Bfsp2, Bin1, Blk, Brd10, Brip1, Cacna1a,
Cacnb4, Cadm1, Camkk2, Capzb, Ccdc141, Ccdc6, Ccdc88c, Ccne1, Ccny, Ccr6, Ccser1, Cd226, Cd28, Cd86, Cdc42se2, Cdh12, Cdh18, Cdh9, Cdk6, Cdyl, Cep128, Cep43, Cfap54, Chd9, Chsy1,
Cit, Clic5, Cmklr1, Cmtm7, Cntn5, Col19a1, Colq, Cped1, Cpne4, Cpne8, Crtc3, Ctnnd2, Cyth1, Cyth4, Daam1, Dapp1, Ddhd1, Ddx10, Ddx31, Def8, Dennd1a, Dennd2a, Dipk1a, Dlg1, Dlg2,
Dnah6, Dnajc8, Dnm2, Dnm3, Dock10, Dock2, Dock9, Dst, Dthd1, Dusp22, Dync2h1, Ebf1, Eeig1, Efhc1, Efna5, Ehmt1, Elf1, Eloa, Ep400, Epg5, Epha4, Ephb1, Eps8, Ets1, Etv6,
Fam107b, Fam78a, Fbln5, Fcho1, Fchsd2, Fcrl5, Ffar2, Fggy, Fhit, Flnb, Focad, Foxn2, Foxn3, Foxo1, Fryl, Fto, Fyb1, Fyn, G3bp2, Galnt10, Gatad2a, Gfod1, Gmds, Gnb1, Gngt2,
Gpcpd1, Gpr141, Gprasp3, Gprin3, Gramd1b, Gramd2b, Gramd4, Gria4, Grip1, Hdac4, Hdac9, Hecw2, Herc3, Hivep1, Hivep2, Hpcal1, Hvcn1, Ica1, Ikzf1, Il16, Inpp5d, Insr, Iqgap2, Irag2, Itga1,
Itpkb, Jak1, Jmjd1c, Kalrn, Kbtbd8, Kcnk1, Kcnmb2, Kcnn2, Kctd3, Kdm2a, Kdm4c, Kdm7a, Kif1b, Kif21a, Klhl3, Kmt2c, Lhfpl2, Limd1, Lims1, Lpin1, Lrch1, Lrp5, Lrrfip1, Lrrk1, Lrrk2,
Mapk10, Mapkap1, Marchf1, Marchf10, Mast2, Mbd5, Mbnl2, Mcat, Mctp2, Mcu, Mdm4, Mef2c, Mettl8, Mgll, Mideas, Mipep, Mroh8, Mrps27, Mrtfa, Msi2, Mta3, Mtcl2, Mtdh, Mtss1, Nadk2,
Ncf2, Nck2, Ndst1, Nedd4l, Nedd9, Nek7, Nfat5, Nfia, Niban1, Nin, Nipbl, Nr3c2, Nrcam, Nsmce2, Nsun7, Numb, Odf1, Osbpl10, Osbpl3, Oxr1, P3h2, Pacs1, Pakap, Parvb, Pcnx1,
Pde1c, Pde4b, Pde4d, Peak1, Phc3, Pik3ap1, Pik3cb, Pip4k2a, Pitpnm3, Plcg2, Plcxd3, Plek, Plin2, Plpp3, Plxnc1, Polr1a, Ppfia1, Ppfibp2, Prag1, Prex1, Prkcb, Prkce, Prkch, Prpf31, Prrc2b,
Prune2, Ptk2, Ptk2b, Ptp4a2, Ptpn1, Ptpn2, Ptpn3, Rabgap1l, Rad21, Rad51b, Ralgapa2, Rap1gap2, Rapgef1, Rapgef5, Rasa3, Rbm47, Rbpj, Rere, Retreg3, Rfx3, Rgs3, Rhoh, Rictor, Rin3, Rnf7,
Rps6kc1, Rptor, Rreb1, Rttn, Runx1, Ryr1, Samsn1, Scamp4, Scnn1b, Sec14l1, Sel1l3, Sema4b, Sema4d, Septin9, Sik3, Sipa1l1, Slc16a7, Slc23a2, Slc2a5, Slc44a1, Slc7a7, Slc9a9, Slit1, Smad7, Smap2,
Smarca2, Smg6, Snd1, Snx10, Snx25, Snx30, Snx9, Sorcs1, Sox2, Sox6, Sp100, Spag1, Spag9, Spock1, Spopfm1, Spopfm2, Spopfm3, Sppl3, Spred2, Sptbn1, Srsf5, Ssbp2, St6gal1, Stim2, Stk10,
Stk24, Strbp, Sub1, Susd1, Svil, Swap70, Syne2, Syt1, Tbc1d1, Tbc1d5, Tbl1xr1, Tbxas1, Tcf4, Tdpoz1, Tdpoz2, Tdpoz3, Tdpoz4, Tdpoz5, Tdpoz6, Tdpoz7, Tdpoz8, Tdpoz9, Tespa1, Tex9, Tfec,
Thada, Tiam1, Tiam2, Tle3, Tln2, Tmbim6, Tmem117, Tmem131l, Tmem132b, Tmem154, Tmem232, Tnfrsf8, Tnfsf4, Tnfsf9, Tnrc6b, Tpd52, Trak1, Trappc9, Trim24, Trio, Trip12, Trmt9b, Ttc39b, Ttc39c, Txndc16,
Ubac2, Ube2g1, Usp39, Usp6nl, Ust, Utrn, Uvrag, Vav3, Vgll4, Vmp1, Vps13d, Vps26c, Vps37b, Vti1b, Vwa3b, Wnk1, Xylt1, Zbtb20, Zbtb38, Zc3h12c, Zc3h12d, Zdhhc18, Zfat, Zfp365
